GO term: acyl-L-homoserine-lactone lactonohydrolase activity
Species: Xenopus tropicalis
Database: Gene Ontology annotations
Description: Catalysis of the reaction: H2O + an N-acyl-L-homoserine lactone = H+ + an N-acyl-L-homoserine.
Identifier: GO:0102007
Parent terms: is a lactonohydrolase activity
Aspect: molecular function
Evidence codes: IBA biological aspect of ancestor

Genes annotated directly (1):
- pon2 (paraoxonase 2): enables, IBA
